# intraciliary transport particle b

Organism: Homo sapiens
Source: Harmonizome dataset COMPARTMENTS Curated Protein Localization Evidence Scores
Set type: cellular component
Association: protein-cellular component associations by integrating evidence from manual literature curation
Measurement: association by literature curation

The larger subcomplex of the intraciliary transport particle; characterized complexes have molecular weights around 550 kDa. (Gene Ontology, GO_0030992)

Genes (18):
- IFT81 (intraflagellar transport 81)
- IFT20 (intraflagellar transport 20)
- IFT27 (intraflagellar transport 27)
- IFT74 (intraflagellar transport 74)
- IFT172 (intraflagellar transport 172)
- IFT80 (intraflagellar transport 80)
- IFT57 (intraflagellar transport 57)
- IFT52 (intraflagellar transport 52)
- IFT54 (intraflagellar transport 54)
- IFT38 (intraflagellar transport 38)
- IFT88 (intraflagellar transport 88)
- IFT46 (intraflagellar transport 46)
- IFT70B (intraflagellar transport 70B)
- IFT70A (intraflagellar transport 70A)
- IFT56 (intraflagellar transport 56)
- IFT25 (intraflagellar transport 25)
- KIF17 (kinesin family member 17)
- IFT22 (intraflagellar transport 22)
